siRNA-mediated gene silencing by mRNA destabilization
Canis lupus familiaris, Gene Ontology annotations

An siRNA-mediated post-transcriptional gene silencing pathway in which small interfering RNAs (siRNAs) direct the cleavage of target mRNAs. Once incorporated into a RNA-induced silencing complex (RISC), an siRNA will typically direct cleavage by base pairing with perfect or near-perfect complementarity to the target mRNA.

Identifier: GO:0090625
Synonyms: mRNA cleavage involved in gene silencing by siRNA; mRNA destabilization-mediated gene silencing by siRNA
Parent terms: is a mRNA destabilization; is a siRNA-mediated post-transcriptional gene silencing
Aspect: biological process
Evidence codes: IEA electronic annotation

Genes annotated directly (1):
- AGO2 (argonaute RISC catalytic component 2): involved in, IEA
